Organism: Homo sapiens
Source: Harmonizome dataset DepMap CRISPR Gene Dependency
Set type: cell line
Association: gene-cell line associations by sensitivity of cell line to gene knockdown
Measurement: relative cell proliferation

Genes (742):
PABPC5, CFL2, NKX2-8, CAPN6, CAPN11, TOR1B, MYO1D, OR5K4, GPAM, BRMS1L, EML4, LY6K, TMBIM4, ZNF688, PCDHA13, PCDHA12, LIPF, TFF2, FHIT, LANCL1, TPO, LAPTM4B, ADA2, ITGB6, TIGD6,
DRAM2, RNF111, MTNR1A, RABEP1, RBP7, MOV10, CASP6, TCF23, PAX9, PTPRM, COCH, SLN, SNX1, ZBED2, XCL2, OTUD6A, VPS37D, SPATA12, MYEOV, CDA, KCNH3, PLCE1, MS4A6A, RTL5, NAB2,
STRN3, NXPE3, DCUN1D4, JAKMIP2, KLF11, EID2, GALK2, USP40, ATF7IP2, TM4SF5, NUDT22, NFKBIA, BNIP5, PCDHGA12, ARMCX2, ANKRD22, WDR5B, MPO, ZNF879, TST, CFH, DENND5B, CACNB2, SCIN, AHR,
BANF2, PWWP2A, RGS14, ANGPTL6, C6orf141, SLCO2A1, SLC16A9, NIPAL1, TRIM15, USP6, TMA7, SLC25A17, IL15RA, MTFP1, TOMM5, FBXO16, UBAC2, RSPH3, TAS2R43, ZFP41, OSBPL5, MUTYH, ARHGAP4, NOCT, FHIP1A,
ETFA, SIAH1, NEK7, KCTD13, ATP1B1, SRPX2, PJVK, TSPAN14, TMEM212, NEK4, NODAL, DBT, RASSF5, RGS3, TMEM201, CCDC62, FOXA1, CCIN, ITGA9, PCDHGC4, SERPINA6, DCTPP1, SEMG2, CLEC14A, CFAP97D1,
LECT2, POGLUT1, EFHC1, P2RX4, MAGEA1, BSCL2, ATF1, HS3ST3A1, CCL19, MC4R, CCNJL, RNF32, SULT1E1, MATN4, DEAF1, LEPROT, CDC25C, MORN5, TNRC18, APOE, PACSIN1, HS6ST3, GLB1L, PCDHA2, METTL8,
LIAT1, MT1HL1, INSM2, TRMT10B, HINT3, ACVR1C, STK38L, ARHGAP9, GLUD1, TMBIM6, HNRNPH2, ZNF518B, NGLY1, ITFG1, OR4D2, RALGAPA1, RAB9B, MTHFD1L, GRAP2, BMP8B, C1orf56, MAML1, THUMPD3, SH3PXD2A, PTGFR,
LHCGR, STK17A, RASD1, C1orf159, TULP2, TMEM254, DMRTA1, TNRC6C, CHRNA6, LRIG1, CMTM5, OR51E1, LGI3, RAPGEF5, TOM1L1, STAG3, FLRT1, NUP37, PDE3A, OC90, NSMAF, SEZ6L2, MANBAL, UCN, TLR5,
SCGB1D2, COA1, MAB21L2, MMP2, TOR1A, MRFAP1, SCGB1D4, PACSIN2, OR5M8, BNIP3, ABCA1, SLC1A6, ESCO1, CBX2, BBOF1, FAT2, MBNL3, UGGT2, PCSK5, GOLGB1, SP8, CSTF2, TMEM106B, CTSV, APBB3,
KLHDC10, CD302, ADAMTS4, MTR, PAGE4, B3GNT1, CRYBA1, ZNF248, ERI2, TIPE3, SEBOX, HSD3B7, BNIPL, TRIM65, TMEM101, DDI2, TMED5, PLEKHA6, OR1L6, ETV4, AGRN, NEUROG3, FZD6, DNAI1, PDE4B,
PAQR8, CAPN5, NUDT14, CAMSAP1, TEX14, PCDHA4, TRIM46, RGS13, YWHAH, F5, ADAM33, HSPA4L, VPS4B, ZP3, SMIM5, ZFPL1, MTM1, SLC16A3, TMOD2, RNF169, SPMIP5, KCTD2, CEP295NL, TFDP3, NCOA3,
DIPK1A, DBN1, RNASET2, LOXL4, DDX19B, OR52E6, TRNP1, CFAP73, NKX2-5, ZNF843, ALDH16A1, TMEM117, MACROH2A2, SCNN1D, TRIM17, BRWD1, TRIM41, SCEL, RPRD1A, UBXN7, KLHL27, ACY3, CCT8L2, SPATS1, PON1,
SLC44A3, BBX, FAS, TMED6, ZNF33A, UBXN4, ITK, TMEM178A, OR52N4, CHKB, PIR, ADM2, SIGLEC12, PDE1C, ITPRIP, PPT2, CALN1, VNN2, OR51A2, CMTM4, PTPRO, SLC5A2, RAB11A, OASL, LRRC39,
DLG2, NEU1, CCDC169, TARM1, NEK10, ITGAX, DUOXA2, NRIP3, SLC5A3, PTGFRN, IRS4, HS3ST3B1, GSC, ATG2A, AADAC, RDH10, KPNA3, CAMK4, SETX, CYSLTR2, TPST2, ZBTB37, VIP, CLCC1, ENTR1,
PGF, SLC26A8, SYCE1L, PRPSAP1, HOXB6, OR2T6, OR6C76, ING4, SULT1B1, LAX1, ABHD13, SERPING1, APTX, TNFSF9, B4GALT3, RIMOC1, KY, TUBA1A, NPB, IMMP1L, POPDC1, GPR183, NIPSNAP2, SPATA31G1, HOXC5,
MC5R, RNF103, LHX6, PYROXD2, ACOT2, LINGO1, DECR1, NME8, LGALS12, ZNF844, PMS1, CEACAM1, RBM5, DGUOK, OR5K1, UBAP2, MOK, GALK1, MRGPRX4, LGALS16, TMEM184C, ZKSCAN3, OR2A12, EPB41L4B, STEAP2,
CHCHD10, B3GALNT2, HIC1, CAPN14, SIGMAR1, SUGCT, WDR53, CXCL16, ACADM, PPFIBP1, HPCA, NLGN4X, CDKL3, N4BP3, IQCF5, CFP, PTPRT, MIEF2, HOXB9, HNRNPUL2, MMEL1, CIMAP2, DEPTOR, COL15A1, SOX18,
CTBS, SCGB2A1, CLXN, FERMT3, MAP7, COMP, CD55, ZDHHC19, FAM162B, LETMD1, ZNF439, IGFBP7, SPATA31A1, SH2D1B, RBP4, SLC39A3, TNFRSF10D, SLC16A11, SEPTIN5, POFUT4, RMDN1, MACF1, FAM221B, LIN7B, CTLA4,
HDHD2, CDC42SE2, GPR155, SLC25A45, MAGEB18, USP50, URGCP, GALNT2, OR2S2, DRG1, PID1, BLOC1S6, YPEL3, PPL, PTGES2, RALGPS1, FAM171B, MIDN, OPRPN, ZNF782, FBXO31, MAST2, SPHK1, PAFAH1B3, CATSPER3,
PCDHB5, RASL10B, KCTD16, FGF11, PCDH19, YWHAG, TMEM135, DRC4, NXPH1, RAP2A, DUSP16, ADAM2, RHOB, SIRT1, PODN, PCMT1, TDRD7, PPFIA2, DNAJC30, DAG1, TPRG1, BABAM2, SSTR2, IGFBPL1, BPI,
ADRA2A, PFKFB2, PHRF1, KLRG2, NDEL1, MEIOB, BCL9L, SEC31B, KICS2, ULK2, PCDHGA11, NT5C1A, ZNF816, TMEM200A, ASB8, LAMA2, PYDC1, FGA, PPP2R5C, VCPIP1, HOXC11, UTF1, S100A16, WTIP, CERKL,
MAP3K11, ANKMY2, HES1, UST, WFDC9, MID2, DIO2, RPL41, ITGAM, RFXAP, FBXO3, SLC24A4, PDE7B, MBLAC1, XPA, LTC4S, DGKQ, GRIK5, CEP68, EPC2, STK24, ARMC1, MKNK1, CST6, ANTXR1,
CORO6, TDRD1, MADD, ASCC1, IGFBP1, WFDC8, SLC25A43, TEF, ZNF397, UAP1, TTC39C, FTCD, SERPINI1, NFATC3, APOL6, HIBCH, KHDC4, FBXL8, SEMA4G, STAP2, RHCG, EPS15, TMEM121B, ITGA1, KCNJ15,
PPP1R9A, B3GLCT, XIRP2, RER1, TAS2R46, CYBRD1, GRHPR, GPM6B, IFI27L1, FAM111B, SCPEP1, ABCB5, CAV1, LIPH, DNM3, RAD52, CDK13, SLC16A2, ROBO4, RMDN2, RBMS2, ANP32D, LAYN, BTBD17, ST8SIA6,
CERS6, PITX2, GABRR1, YPEL1, FAM229A, USF2, PLXNA1, BICDL1, TMBIM1, IFT70B, MOG, QRICH1, ADIRF, AQP3, CCPG1, THAP6, TIMM21, PER3, ICA1L, MMP24, PTDSS1, CAPN9, SREBF1, SLC22A9, SERPIND1,
LMF2, IQUB, TAS2R50, DNAH7, UBE2K, RTN2, AP1G2, REEP2, CEP85, ZNF800, FRMPD1, ZNF658, TBC1D24, GCNA, SCN8A, TTC8, LIN7C, ACE, ELOA2, KLHL29, TESK1, SLC12A8, ZDHHC15, ORAI3, HPGDS,
ZNF282, ZZZ3, AKAP19, BCDIN3D, CAPRIN1, CCDC88B, PHEX, GPATCH2, RILPL1, CYB5B, SDF2L1, ISYNA1, F11, SCN1B, ARTN, ALAS2, CIB1, XRCC1, SLC30A6, TGFBR1, ALOXE3, SEMA6B, FBXL19, EPC1, KRT86,
ZNF641, ZIC1, VSNL1, XKR7, PDXK, ZNF415, LRATD2, LRFN3, AKAP12, XCL1, CRAMP1, TMEM171, FAM219A, ZSCAN9, POLD4, PYGM, PODXL, MACROH2A1, GSTA5, ZSWIM4, PICK1, SFXN1, ADAMTS2, LRRD1, A2M,
KIAA1143, ANO2, ZNF304, SLC35A3, PPM1M, SCN1A, UXS1, ANKRD45, IPCEF1, WDTC1, SLC38A2, SHC3, PMP2, NPC1L1, ANKRD65, ARHGAP21, FSCB, ZFHX4, SERPINA7, LEKR1, SLC25A22, KIAA1549L, SLC35D2, TMEM154, HNF4A,
DTD2, PTPN5, LRG1, BAZ1A, DNAAF6, CTTN, CEBPD, APOBEC3B, DKK3, MORF4L1, APLF, AGAP2, CIC, RSAD2, ESX1, EFCAB14, RAG2

Gene set: NCIH3122
Lung Adenocarcinoma cell line (Cancer Dependency Map)
Link: https://depmap.org/portal/cell_line/ACH-000337
